Organism: Homo sapiens
Source: Probes & Drugs

Targets (10):
- DHFR (dihydrofolate reductase): biochemical pActivity 4.68
- EHMT2 (euchromatic histone lysine methyltransferase 2): biochemical pActivity 6.92
- FOLR1 (folate receptor alpha): cellular pActivity 7.82
- FOLR2 (folate receptor beta): cellular pActivity 6.9
- FPGS (folylpolyglutamate synthase): antagonist
- SLC19A1 (solute carrier family 19 member 1): cellular pActivity 8.2
- SLC46A1 (solute carrier family 46 member 1): cellular pActivity 7.0
- THYA: biochemical pActivity 5.1
- TMP1: inhibitor
- TYMS (thymidylate synthetase): inhibitor; biochemical pActivity 6.54; cellular pActivity 6.28; drug target

Compound: RALTITREXED
